Organism: Xenopus laevis
Source: Alliance of Genome Resources disease annotations
Evidence codes: IEA electronic annotation

Associated genes (1):
- mtfp1.L (mitochondrial fission process 1 L homeolog): marker via orthology, IEA based on MTFP1 (Hsa)

Disease: Parkinson's disease 6
An early-onset Parkinson's disease that has material basis in mutations in the PINK1 gene on chromosome 1p36.12.
Identifier: DOID:0060369
Synonyms: autosomal recessive early-onset Parkinson's disease 6; autosomal recessive early-onset Parkinson disease 6; early-onset Parkinson disease 6; PARK6; Parkinson disease 6; PINK1-related parkinsonism
Parent terms: is a autosomal recessive disease; is a early-onset Parkinson's disease; is a digenic disease
